Gene list: pex16
Species: Homo sapiens
Database: Harmonizome dataset GeneRIF Biological Term Annotations
Description: peroxisomal biogenesis factor 16. The protein encoded by this gene is an integral peroxisomal membrane protein. An inactivating nonsense mutation localized to this gene was observed in a patient with Zellweger syndrome of the complementation group CGD/CG9. Expression of this gene product morphologically and biochemically restores the formation of new peroxisomes, suggesting a role in peroxisome organization and biogenesis. Alternative splicing has been observed for this gene and two variants have been described. [provided by RefSeq, Jul 2008] (NCBI Entrez Gene Database, 9409)
Set type: biological term
Association: gene-biological term associations from literature-supported statements describing functions of genes
Measurement: association by literature curation

Genes (3):
- PEX16 (peroxisomal biogenesis factor 16)
- SEC16A (SEC16 homolog A, endoplasmic reticulum export factor)
- SEC16B (SEC16 homolog B, endoplasmic reticulum export factor)
